Organism: Mus musculus
Source: miEAA, GO Annotations indirect mature

microRNAs (13):
mmu-miR-190a-5p, mmu-miR-24-3p, mmu-miR-28a-5p, mmu-miR-297a-5p, mmu-miR-324-3p, mmu-miR-340-5p, mmu-miR-362-5p, mmu-miR-425-5p, mmu-miR-505-3p, mmu-miR-541-5p, mmu-miR-683, mmu-miR-883a-3p, mmu-miR-883b-3p

microRNA set: RS domain binding (GO:0050733)
